Organism: Homo sapiens
Source: miEAA, miRBase Seed family mature

microRNAs (1):
- hsa-miR-31-5p

microRNA set: GGCAAGA
